Organism: Caenorhabditis elegans
Source: Alliance of Genome Resources disease annotations
Evidence codes: IEA electronic annotation

Associated genes (1):
- pcbd-1 (Putative pterin-4-alpha-carbinolamine dehydratase): implicated via orthology, IEA based on PCBD1 (Hsa)

Disease: BH4-deficient hyperphenylalaninemia D
A tetrahydrobiopterin (BH4)-deficient hyperphenylalaninemia that is characterized by mild transient hyperphenylalaninemia often detected by newborn screening and that has material basis in homozygous or compound heterozygous mutation in the PCBD gene, which encodes an enzyme involved in the salvage pathway for BH4, on chromosome 10q22.
Identifier: DOID:0081131
Synonyms: CADH deficiency; HPABH4D; HYPERPHENYLALANINEMIA, TETRAHYDROBIOPTERIN-DEFICIENT, DUE TO PTERIN-4-ALPHA-CARBINOLAMINE DEHYDRATASE DEFICIENCY; Hyperphenylalaninemia with Primapterinuria; PCBD DEFICIENCY; pterin-4 alpha-carbinolamine dehydratase 1 deficiency
Parent terms: is a autosomal recessive disease; is a tetrahydrobiopterin (BH4)-deficient hyperphenylalaninemia; is a phenylketonuria
